AMED syndrome
Xenopus laevis, Alliance of Genome Resources disease annotations

A syndrome that is characterized by global developmental delay with impaired intellectual development, onset of bone marrow failure and myelodysplastic syndrome in childhood, and poor overall growth with short stature and that has material basis in homozygous or compound heterozygous mutation in the ADH5 gene on chromosome 4q accompanied by a specific homozygous or heterozygous allele in the ALDH2 gene (E504K) on chromosome 12q24. Defects in both of these genes are necessary for the disorder to manifest, consistent with digenic inheritance.

Identifier: DOID:0080952
Synonyms: AMEDS; AMED SYNDROME, DIGENIC; BMFS7; BONE MARROW FAILURE SYNDROME 7, DIGENIC
Parent terms: is a autosomal recessive disease; is a myelodysplastic syndrome; is a digenic disease; is a intellectual disability; is a Dwarfism; is a Developmental Disabilities
Evidence codes: IEA electronic annotation

Associated genes (1):
- adh5.L (alcohol dehydrogenase 5 (class III), chi polypeptide L homeolog): implicated via orthology, IEA based on ADH5 (Hsa)
